Gene set: nodosum
Species: Homo sapiens
Database: Harmonizome dataset GeneRIF Biological Term Annotations
Set type: biological term
Association: gene-biological term associations from literature-supported statements describing functions of genes
Measurement: association by literature curation

Genes (12):
CCL5 CXCL5 IFNG IL17A IL1B IL1RN IL6 LTA MIF NOS3 SELE TNF
